# ZNF74 (zinc finger protein 74)

Organism: Homo sapiens
Source: ChEA3, ARCHS4 co-expression library
Content: the 300 genes whose expression follows the factor's most closely across public RNA-seq samples

Co-expressed genes (300):
CRMP1, TUBA1A, TUBB2B, DPYSL5, MAGED4B, DRAXIN, JPT1, TUBB3, ATAT1, HDAC2, NREP, FNBP1L, MLLT11, USP54, PCDHB2, RNFT2, SOX11, INA, TUBB, DPYSL4, CAST, MACROH2A2, SALL2, ACVR2B, FZD3,
ST8SIA2, PHF21B, TUBB2A, GPC2, MAGED4, IQGAP1, ADD2, MBD2, MORN4, SOX12, MAP1B, OSBPL9P4, MEX3A, TGFBR2, PAFAH1B3, CPT1C, DLX2, ZNF738, AUTS2, ATCAY, TTC3, TMEM35A, NIPSNAP1, IGF2BP1, TLN1,
KLHL23, TMSB15A, CENPV, UCHL1, RCOR2, SOX4, ANXA11, LINC02210, TGOLN2, GPR12, STMN1, FOXG1, NARF, MVP, LRP10, RPAIN, TMBIM1, CXADR, MARCKSL1, SMARCA4, RCN2, MYH9, KIAA1958, HSD11B1L, TAGLN3,
ZNF785, TRAM1, FSD1, ANXA6, CSRP2, WDR1, ZNF713, CEP170, ZNF286B, ZNF532, GDAP1L1, ZNF431, CTCFL, LAMP1, CBX2, FAM120A, MAPK8, ABI2, ZC2HC1A, FEZ1, LRRC49, CHMP4B, MAP6, ZBTB8B, GJC1,
HNRNPA1, ISY1-RAB43, ZC4H2, USP11, PLCXD1, VASH2, RBFOX2, ZNF195, CELF5, POU3F3, ZNF793, STMN4, EHBP1L1, ERAP1, STAT6, TMEM169, FOSL2, GFOD2, NANOG, HSDL1, ZNF618, FXYD6, CECR2, PLEKHG4B, REEP1,
DPF1, BRD3, SBK1, RND2, BLCAP, GATD1, GSTA4, YPEL1, NASP, ZNF665, NDN, ISYNA1, MYL12A, KDM5B, MYOF, RPGRIP1L, SQOR, PAAF1, TNIP1, WSB1, STMN2, MYEF2, GAREM2, TLCD3B, AHNAK,
ZNF8, CHD7, NOVA1, IL17RD, CD200, NUCB1, CBX5, KIAA0408, ITM2B, NXN, KLHL7, TCF23, KBTBD6, S100A11, CAPN2, KLF13, PI4KAP2, ZFP42, CATSPERG, PAK5, NKAIN1, IL6ST, PODXL2, PNMA8A, HIC2,
PHF6, ZNF382, DDAH2, CNTNAP2, MTF2, ZNF286A, GNG4, TRIM25, JAKMIP2, ZNF260, PLP2, SRRM4, RHOC, MAGED1, ZNF850, DZANK1, IRGQ, BEX4, IGLON5, SANBR, KMT5C, NUDT11, ITGB1, MTCL3, MYO1C,
TFAP4, GDPD1, DBN1, HEXB, DFFA, RRBP1, SSBP2, BCL7A, MATCAP1, CCDC112, MGLL, HLA-A, VANGL2, PALM2AKAP2, CWF19L1, KHNYN, PIF1, FAM227A, ZNF674, APBA2, CA14, CCDC150, TMEFF1, TAP2, IPO5P1,
NLN, USP49, ARVCF, ZNF500, ARK2C, ARID3B, TOX3, GDAP1, CHRNA7, FDFT1, CAPNS1, MSN, ZBTB8A, RGMA, FAM161A, FAM110B, ANXA5, ZBTB7B, ZDHHC5, UHMK1, DISP3, KIAA1549, EFR3A, ATP1A4, ADAM9,
CSRP1, CHPF2, ZNF726, RRAS, WNK3, TCF7L1, GRN, EHD1, LUC7L, ANO6, IL13RA1, NEK7, NR3C1, MAP2, SPC24, H3-3A, RAB5C, PJA1, ACTR3, ZNF445, PRAME, CD59, TSLIG3C, FAM221A, ZBTB3,
GNG12, CEP89, NCAM1, RBM28, DLX1, ZNF608, HMGCR, PHC1, MINK1, FGF13, FBN3, SKIDA1, PCDHA10, SIRPA, SRPRA, SPSB1, TRIM73, TAGLN2, DPYSL3, GAL3ST4, ELAVL4, MBNL1, SPIRE2, NIBAN2, CHRNB4
